atrial septum primum morphogenesis
Macaca mulatta, Gene Ontology annotations

The process in which anatomical structure of an atrial septum primum is generated and organized.

Identifier: GO:0003289
Parent terms: is a atrial septum morphogenesis; part of septum primum development
Aspect: biological process
Evidence codes: IEA electronic annotation

Genes annotated directly: involved in, IEA (4):
ACVR1, GATA4, SOX4, TGFB2
